# regulation of glomerulus development

Organism: Homo sapiens
Source: Harmonizome dataset GO Biological Process Annotations 2015
Set type: biological process

Any process that modulates the rate, frequency or extent of glomerulus development, the progression of the glomerulus over time from its initial formation until its mature state. The glomerulus is a capillary tuft surrounded by Bowman's capsule in nephrons of the vertebrate kidney. (Gene Ontology, GO_0090192)

Genes (12):
ADIPOQ, AGTR2, BMP4, BMP7, EGR1, NOG, PAX2, PDGFA, PDGFB, RET, SERPINB7, WT1

Link: http://amigo.geneontology.org/amigo/term/GO:0090192
